Human papillomavirus type 129 E7 (gene: E7)
Homo sapiens, Enrichr library Virus-Host PPI P-HIPSTer 2020

Set type: human proteins that interact, or are predicted to interact, with a virus or viral protein
Resource: http://phipster.org/

Genes (44):
- SUMO2 (small ubiquitin like modifier 2)
- RBL2 (RB transcriptional corepressor like 2)
- SRC (SRC proto-oncogene, non-receptor tyrosine kinase)
- SFN (stratifin)
- YWHAE (tyrosine 3-monooxygenase/tryptophan 5-monooxygenase activation protein epsilon)
- EGFR (epidermal growth factor receptor)
- IGF2BP1 (insulin like growth factor 2 mRNA binding protein 1)
- YWHAG (tyrosine 3-monooxygenase/tryptophan 5-monooxygenase activation protein gamma)
- ELAVL1 (ELAV like RNA binding protein 1)
- VCAM1 (vascular cell adhesion molecule 1)
- GRB2 (growth factor receptor bound protein 2)
- MSN (moesin)
- COPS5 (COP9 signalosome subunit 5)
- VARS1 (valyl-tRNA synthetase 1)
- PCBP1 (poly(rC) binding protein 1)
- H3-3A (H3.3 histone A)
- RB1 (RB transcriptional corepressor 1)
- CAMK2A (calcium/calmodulin dependent protein kinase II alpha)
- BRCA1 (BRCA1 DNA repair associated)
- YWHAB (tyrosine 3-monooxygenase/tryptophan 5-monooxygenase activation protein beta)
- UBD (ubiquitin like modifier D)
- TRIM28 (tripartite motif containing 28)
- SMAD3 (SMAD family member 3)
- STAT3 (signal transducer and activator of transcription 3)
- SUMO1 (small ubiquitin like modifier 1)
- YWHAQ (tyrosine 3-monooxygenase/tryptophan 5-monooxygenase activation protein theta)
- DPPA5 (developmental pluripotency associated 5)
- PFAS (phosphoribosylformylglycinamidine synthase)
- SQSTM1 (sequestosome 1)
- UBC (ubiquitin C)
- PCBP2 (poly(rC) binding protein 2)
- ITGA4 (integrin subunit alpha 4)
- RBL1 (RB transcriptional corepressor like 1)
- ATM (ATM serine/threonine kinase)
- PKM (pyruvate kinase M1/2)
- HNRNPK (heterogeneous nuclear ribonucleoprotein K)
- H3C1 (H3 clustered histone 1)
- FN1 (fibronectin 1)
- H3-4 (H3.4 histone, cluster member)
- YWHAZ (tyrosine 3-monooxygenase/tryptophan 5-monooxygenase activation protein zeta)
- EZR (ezrin)
- YWHAH (tyrosine 3-monooxygenase/tryptophan 5-monooxygenase activation protein eta)
- RAD23B (RAD23 nucleotide excision repair protein B)
- TARS1 (threonyl-tRNA synthetase 1)
